# extraversion

Organism: Homo sapiens
Source: Harmonizome dataset GeneRIF Biological Term Annotations
Set type: biological term
Association: gene-biological term associations from literature-supported statements describing functions of genes
Measurement: association by literature curation

A state in which attention is largely directed outward from the self. (Experimental Factor Ontology, EFO_0004317)

Genes (11):
ADRA2A ADRB1 ANKK1 APOE BDNF COMT DRD2 DRD4 NOS1 SLC6A4 TOMM40
